# NFKB CHIPCHIP YOUNG 5FACTORS

Organism: Homo sapiens
Source: SignatureDB (Staudt laboratory)

Genes (15):
- AQP9
- ARHGEF2
- CCL3
- CCNL1
- CD55
- FLOT1
- GADD45B
- GPX1
- GYPC
- ICAM1
- IL2RG
- NFKB2
- PIGV
- SMPD1
- TRAF1
